# Aquaporin-mediated transport

Organism: Homo sapiens
Source: Harmonizome dataset Reactome Pathways 2024
Set type: pathway
Association: protein-pathway associations from curated pathways
Measurement: association by literature curation

Genes (52):
- ADCY1 (adenylate cyclase 1)
- ADCY2 (adenylate cyclase 2)
- ADCY3 (adenylate cyclase 3)
- ADCY4 (adenylate cyclase 4)
- ADCY5 (adenylate cyclase 5)
- ADCY6 (adenylate cyclase 6)
- ADCY7 (adenylate cyclase 7)
- ADCY8 (adenylate cyclase 8)
- ADCY9 (adenylate cyclase 9)
- AQP1 (aquaporin 1 (Colton blood group))
- AQP10 (aquaporin 10)
- AQP11 (aquaporin 11)
- AQP12A (aquaporin 12A)
- AQP2 (aquaporin 2)
- AQP3 (aquaporin 3 (Gill blood group))
- AQP4 (aquaporin 4)
- AQP5 (aquaporin 5)
- AQP6 (aquaporin 6)
- AQP7 (aquaporin 7)
- AQP8 (aquaporin 8)
- AQP9 (aquaporin 9)
- AVP (arginine vasopressin)
- AVPR2 (arginine vasopressin receptor 2)
- GNAS (GNAS complex locus)
- GNB1 (G protein subunit beta 1)
- GNB2 (G protein subunit beta 2)
- GNB3 (G protein subunit beta 3)
- GNB4 (G protein subunit beta 4)
- GNB5 (G protein subunit beta 5)
- GNG10 (G protein subunit gamma 10)
- GNG11 (G protein subunit gamma 11)
- GNG12 (G protein subunit gamma 12)
- GNG13 (G protein subunit gamma 13)
- GNG2 (G protein subunit gamma 2)
- GNG3 (G protein subunit gamma 3)
- GNG4 (G protein subunit gamma 4)
- GNG5 (G protein subunit gamma 5)
- GNG7 (G protein subunit gamma 7)
- GNG8 (G protein subunit gamma 8)
- GNGT1 (G protein subunit gamma transducin 1)
- GNGT2 (G protein subunit gamma transducin 2)
- MIP (major intrinsic protein of lens fiber)
- MYO5B (myosin VB)
- PRKACA (protein kinase cAMP-activated catalytic subunit alpha)
- PRKACB (protein kinase cAMP-activated catalytic subunit beta)
- PRKACG (protein kinase cAMP-activated catalytic subunit gamma)
- PRKAR1A (protein kinase cAMP-dependent type I regulatory subunit alpha)
- PRKAR1B (protein kinase cAMP-dependent type I regulatory subunit beta)
- PRKAR2A (protein kinase cAMP-dependent type II regulatory subunit alpha)
- PRKAR2B (protein kinase cAMP-dependent type II regulatory subunit beta)
- RAB11A (RAB11A, member RAS oncogene family)
- RAB11FIP2 (RAB11 family interacting protein 2)

Link: https://reactome.org/PathwayBrowser/#/R-HSA-445717
